# syndromic X-linked mental retardation Hough type

Organism: Mus musculus
Source: Alliance of Genome Resources disease annotations
Evidence codes: IEA electronic annotation

A syndromic X-linked intellectual disability that is characterized by delayed development, intellectual disability, speech and language delay, and early-onset seizures and that has material basis in hemizygous or heterozygous mutation in the CNKSR2 gene on chromosome Xp22.

Associated genes (1):
- Cnksr2 (connector enhancer of kinase suppressor of Ras 2): implicated via orthology, IEA based on CNKSR2 (Hsa)

Identifier: DOID:0080242
Synonyms: CNKSR2-RELATED CONDITION; Houge-type X-linked syndromic mental retardation; intellectual developmental disorder, X-linked, syndromic, Houge type; INTELLECTUAL DISABILITY, X-LINKED, SYNDROMIC, HOUGE TYPE; MRXSHG
Parent terms: is a syndromic X-linked intellectual disability
